microRNA set: GO0046784 intronless viral mrna export from host nucleus
Species: Homo sapiens
Database: miEAA, miRWalk GO mature

microRNAs (21):
hsa-let-7b-5p hsa-let-7f-5p hsa-miR-1180-3p hsa-miR-124-3p hsa-miR-149-5p hsa-miR-155-5p hsa-miR-181b-5p hsa-miR-183-5p hsa-miR-186-5p hsa-miR-21-5p hsa-miR-218-5p hsa-miR-26b-5p hsa-miR-27a-3p hsa-miR-27b-3p hsa-miR-30a-3p hsa-miR-34a-5p hsa-miR-505-3p hsa-miR-615-3p hsa-miR-877-3p hsa-miR-93-5p hsa-miR-98-5p
